microRNA set: negative regulation of ERK5 cascade (GO:0070377)
Species: Rattus norvegicus
Database: miEAA, GO Annotations indirect mature

microRNAs (1):
rno-miR-143-3p
